# carbon-sulfur lyase activity

Organism: Aspergillus nidulans FGSC A4
Source: Gene Ontology annotations
Aspect: molecular function
Evidence codes: IBA biological aspect of ancestor; IEA electronic annotation

Catalysis of the elimination of hydrogen sulfide or substituted H2S.

Genes annotated directly: enables, IEA (13):
ANIA_03558, ANIA_05940, ANIA_08442, ANIA_11039, ANIA_08497, ANIA_05695, ANIA_06105, ANIA_01291, ANIA_08917, AN11015, ANIA_03314, ANIA_07594, ANIA_10368

Genes annotated directly: enables, IBA (7):
ANIA_00681, ANIA_00744, ANIA_02564, ANIA_03704, ANIA_04153, ANIA_11168, metG

Further genes annotated to more specific terms (6):
- ANIA_01446 (cystathionine gamma-lyase CYS3)
- ANIA_04174 (lactoylglutathione lyase GLO1)
- ANIA_04415 (cytochrome c1 heme lyase CYT2)
- ANIA_06227 (putative aminotransferase family protein (LolT))
- ANIA_08899 (putative 1-aminocyclopropane-1-carboxylate deaminase)
- ANIA_10879 (holocytochrome c synthase CYC3)

Identifier: GO:0016846
Synonyms: carbon-sulphur lyase activity
Parent terms: is a lyase activity
Child terms with annotated genes: cystathionine gamma-lyase activity (1); holocytochrome-c synthase activity (2); lactoylglutathione lyase activity (1); D-cysteine desulfhydrase activity (1); cysteine-S-conjugate beta-lyase activity (1); S-(hydroxymethyl)glutathione synthase activity (1); hercynylcysteine sulfoxide lyase activity (ergothioneine-forming) (1)
